RNA-directed RNA polymerase complex
Schizosaccharomyces pombe, Gene Ontology annotations

A protein complex that possesses RNA-directed RNA polymerase activity.

Identifier: GO:0031379
Parent terms: is a RNA polymerase complex
Child terms with annotated genes: nuclear RNA-directed RNA polymerase complex (3)
Aspect: cellular component
Evidence codes: IDA direct assay; NAS non-traceable author statement

Genes annotated directly (3):
- cid12 (poly(A) polymerase Cid12): part of, IDA PMID:15607976; NAS PMID:15607976
- hrr1 (helicase Hrr1): part of, IDA PMID:15607976; NAS PMID:15607976
- rdp1 (RNA-directed RNA polymerase (RDRC) Rdp1): part of, NAS PMID:15607976
